# Papiine alphaherpesvirus 2 envelope glycoprotein D (gene: US6)

Organism: Homo sapiens
Source: Enrichr library Virus-Host PPI P-HIPSTer 2020
Set type: human proteins that interact, or are predicted to interact, with a virus or viral protein
Resource: http://phipster.org/

Genes (92):
ADRB2, ARHGEF4, ARRB2, ATM, B2M, BCAN, BTNL10P, BTNL8, BTNL9, CADM3, CD101, CD200R1L, CD274, CD4, CD48, CD7, CD79B, CD8A, CDK2, CEACAM16, CSNK2A1, CTLA4, CXADR, EDAR, EGFR,
ERMAP, ESR1, EZR, FN1, GRB2, GSK3B, HAPLN4, HEPACAM, HLA-A, HLA-DQB2, HLA-DRB4, ICOS, IGSF8, ITGA4, JAM2, JAM3, KIR3DS1, LILRB1, LILRB2, MAG, MPZL2, MSN, MXRA8, NECTIN1, NECTIN3,
NECTIN4, NGFR, NPM1, NPTN, PALLD, PDCD1, PILRB, PSMD4, RAD23B, SCN2B, SCN4B, SFN, SIRPA, SIRPB1, SIRPB2, SLAMF6, SRC, STAT1, STAT3, TIGIT, TNFRSF14, TNFRSF1A, TP53, TRB, TRGV3,
TRIB3, TTN, UBC, UBD, VCAM1, VPREB3, VSIG4, VSTM2B, VSTM4, VSTM5, VTCN1, YWHAB, YWHAE, YWHAG, YWHAH, YWHAQ, YWHAZ
